Organism: Rattus norvegicus
Source: Rat Genome Database disease ontology annotations
Evidence codes: ISO sequence orthology; ISS sequence or structural similarity

Genes annotated directly (1):
- Kif7 (kinesin family member 7): ISO from CTD PMID:21552264; ISS from MouseDO

Further genes annotated to more specific terms (1):
Hyls1

Disease: hydrolethalus syndrome
A syndrome characterized by multiple fetal developmental defects including polydactyly and central nervous system malformations that results from a single amino acid mutation of D211G of the HYLS1 gene which plays a central role in cilia formation.
Identifier: DOID:0050779
Synonyms: Salonen-Herva-Norio syndrome
Parent terms: is a autosomal recessive disease; is a hydrocephalus; is a polydactyly; is a congenital heart disease; is a syndrome; is a Congenital Hand Deformities
Child terms with annotated genes: hydrolethalus syndrome 1 (2); hydrolethalus syndrome 2 (1)
